bZIP3 (AT5G15830) (part 2 of 3)
Arabidopsis thaliana, AGRIS AtRegNet

DAP-seq targets, PMID 27203113, continued:
AT1G19230, ARO3, AT1G34040, ACA8, CYP96A12, NAD-ME2, AT4G19190, AT5G28253, SK20, CYP94C1, AT1G55690, PDE329, AT5G65305, SAMTL, CYP97B3, AT3G55960, AT1G51405, AT3G56160, ATL5, PERK7, AT1G77290, AT3G60040, AT3G29634, AT1G12990, CZF1,
AT4G08101, AT4G15470, AT1G71360, PP2CG1, LYK4, AT5G65300, SURF1, AT5G29070, AT3G43830, AT2G13350, PRR9, ckl4, AT5G24130, AT5G49700, PRA1.B6, AT3G10350, AT3G06210, AT4G38760, AT1G03230, AT1G51355, AT3G42580, AT5G10070, DJ1B, AT3G60510, AT1G20230,
BRXL4, RPA70C, AT5G15080, AT3G52470, CYP86A1, AT5G03220, ECI1, AT5G66590, AT2G32415, RHA2B, IDH-IV, PIP5K6, STY17, AT4G18650, GCN2, AT5G25585, AT2G22460, RAB18, APG1, FTSH8, GTC2, EICBP.B, AT1G72080, ARD4, UGT71B8,
COL2, AT4G35850, UBC16, AT5G45510, EXO70H2, AT4G27720, PSRP5, AT4G00810, PPI2, AT5G45480, AT5G28926, PIF4, AT1G28680, SARA1A, AT2G35920, AT5G04920, AT1G49952, TH7, WEB1, AT3G03440, AT5G49420, ATSYP24, TBL9, AT4G13530, AT4G10500,
PLDP1, PGA4, AT5G33441, SEP2, PROPEP4, HK5, AT1G17360, ATL9, CW9, ATS3, AT4G36210, MS1, PI-4KBETA1, AT5G57785, AT4G19980, AT1G35560, AT1G15130, ENODL1, AT2G21430, SAUR21, AT5G22470, CAB3, AT3G45820, SRF2, AT1G53620,
AT2G28080, ANTR2, AT4G02740, MYB117, AT3G61270, PDS3, AT5G66660, AT5G26600, AT1G27620, AT5G48430, AT3G22060, MLP329, AT5G66770, AT5G03890, AT4G15475, AT2G03937, AT4G32060, SAP, AT5G41071, HAC5, NPC6, AT2G39980, CLC-B, FBS3, AT5G23950,
AT2G08986, MAPKKK6, AT2G06908, NTT, AT4G14730, AT3G50650, AT1G61795, MIR165a, AT1G69480, AT5G23480, COR314-TM2, AT2G13720, CDKB2;2, ATSDI1, BSK11, AT1G77620, AT1G55820, AT5G16340, PS2, NIT1, GAI, AT5G06560, AT5G65370, BRX-LIKE3, AT3G30405,
SHA1, AT3G02290, AT2G35810, OTLD1, AT4G28140, LAP6, CBSX5, ABIL1, AT1G75530, TBL42, AT2G36430, AT3G52765, AT3G30416, AT4G17690, ABCB23, KCS3, ARR9, AT2G39400, ML5, EBF1, ZF1, MGH3, AT5G41130, AT2G15320, AT3G55605,
NGA3, AT1G62181, AT1G26940, AT1G25570, RHD4, AT4G12980, AT3G45620, AT3G57020, AT4G14310, ERF4, AT1G25460, LON2, TRFL3, AT3G48840, AT4G00090, AT5G23350, AT5G24430, AT5G25080, ERF53, BT2, AT3G57370, BAG3, NERD, AT1G27050, CRF2,
AT1G45170, AT1G14345, AT5G45850, HB51, AT4G01328, RE2, AT5G43000, GATA23, ATL8, AT1G30720, AT1G12000, MIR447b, AT5G08510, AT5G46874, AT5G24205, AT5G55220, AGP24, AT5G12930, AT1G30700, AT3G47610, HCF109, AT5G07625, MYB65, bHLH093, AT5G58150,
AT5G15950, AT2G25964, AT2G31290, AT1G52560, STS, AT3G23880, PGRL1B, WAKL4, JLO, ROC5, AT4G21926, MIPS2, AT2G27240, OLI2, AT4G06571, AT4G31510, PPD1, AT1G22403, AT4G29000, EIN2, CYP705A4, AT3G58370, AT4G10510, STY1, AT4G05071,
AT4G26210, RGP2, AT1G21975, MYB79, AT1G73130, AT1G19330, AT1G09460, AT2G37050, OCT3, WAVE5, AT5G63700, AT4G16380, AT5G67010, RD20, KNAT7, PRMT11, OFP16, AT3G18280, LTI65, AT4G34320, AT1G01710, smB, SAR1B, MYB52, AT1G09812,
HDG10, AT4G33905, AT5G67410, AT1G61900, PAL2, AT2G18820, AT4G39790, BBX27, PAP14, AT3G19274, AT3G30380, AT4G13010, NAC076, AT1G74290, AT1G54050, AT2G30050, AT3G49220, AT5G24220, FAS1, AT3G17680, AT2G44660, GAMMA-TIP, AT1G47460, MIR169e, PYD2,
CRN, AT5G01660, XXT3, AT5G20700, AT5G37970, LSH3, AT5G41400, DAZ1, AT4G35150, AT3G42472, CBF4, ARLA1C, MIOX2, HD2B, ABCB17, AT2G03250, AT3G14360, AT5G53500, RAD23C, HAI2, AT5G05965, AT5G37010, PAL4, GR-RBP1, AT2G46308,
AT2G07380, AT3G29550, AT2G27090, AT3G50620, AT5G57230, AT1G58037, AT5G64030, MIR777, AT3G42542, WAG2, AT3G13670, MYBR1, AT1G02575, CM1, DIS2, AT2G15360, AT2G31940, SKOR, AT3G32455, AT5G64401, PAD2, CYCP4;1, AT2G36220, PEN2, OXP1,
AT4G21903, AT1G12030, GATA5, AT1G17615, AT1G14950, AT5G54990, AT1G75590, AT5G10340, BRX, TBL10, RUP1, AT3G10020, TLP-3, AT1G19930, SQE6, AT2G22088, AT2G19410, AT4G26005, AT5G11990, AT3G11350, HXK2, MAPKKK18, AT4G30620, AT4G14720, AT3G01560,
AT1G64020, AT5G38200, COR413-PM2, AT3G55240, RING, I-2, PSB29, AT3G57460, ZR3, AT3G59940, EMB2766, AT1G27670, ABCF5, AT1G18280, MTHFR2, MBD9, AT5G43240, PUCHI, AT3G11960, PCK1, BETA-VPE, BAM4, AT3G62097, RAP2.2, AT4G28080,
AT1G80530, AT5G38790, RPL3B, HB-12, AT3G22540, RCD1, AT3G30160, AT2G24130, UGT85A1, AT4G27790, AT5G15810, AT4G13442, LOX5, AT1G12810, AT4G34730, AT2G39790, ATG18H, ILR2, LBD11, ARF3, AT4G25260, AT3G30456, AT1G42480, AT4G27290, AT1G69030,
AT4G07693, AT3G29156, CIPK1, AT3G56570, KAC2, AT4G00870, PEX12, PERK2, AT1G52565, GA3OX2, AT1G11700, AT3G05425, HB21, RHA1A, AT5G56240, ACD1-LIKE, AT1G33612, IDL2, SK13, AtS40-3, AFR, AT3G17350, AT1G69460, AT4G30780, IBH1,
AT2G10710, MIR776, MYB3R-3, TOE3, AT2G38600, AT5G66050, AT2G42270, AT2G03740, FAR5, AT5G17233, EXLA1, AT2G19270, AT3G56210, AT5G16120, AT2G24360, AT1G19740, AT5G35069, AT5G49950, AT5G51560, HSA32, AT1G32190, AT4G26255, ACHT5, AT4G06597, AT5G06990,
AT1G13010, AGL99, SWEET14, CO, AT4G18030, AT2G07590, AVA-P4, AT4G06548, P4H2, AT1G70505, AT4G02690, AT5G04310, BSK3, AT2G36810, AT3G30580, AT3G02315, AT5G55180, AT2G44280, AT5G51170, ARP5, NGA2, AT4G06701, AT5G41890, DWF5, AT2G18010,
WRKY9, AT5G53030, NF-YB5, CP12-1, AT5G13140, RAD9, AT1G36430, SULTR1;1, AT1G11210, UGT72E3, BIM2, NAC047, AT2G28730, AT3G42220, BZIP25, AT4G24015, LBD40, WRKY69, AT1G36960, KAB1, AT2G14080, AT3G24517, DUF6, DCAF1, AT1G71420,
PRXR1, PAP16, WRKY23, AT2G25625, PME2, AT5G01390, AT5G17350, AT3G62040, LBD18, OTP85, AKN2, AT2G15380, PME61, KUP7, AMT1;3, AT2G33180, HB17, HEN1, CaS, PYE, THO5, SDE3, UGT71C1, AT4G00238, AT3G44270,
FMO, AT4G17440, AT3G19400, AT2G33160, AT1G47405, AT4G27657, GPX6, AT3G61960, AT3G16300, AT3G50190, AT3G60540, AT5G18600, AT1G70720, CBL, AT2G27310, AT3G30715, AT2G37660, FMA, AT5G37351, AT2G42955, TBP2, NDB3, RBP47B, AT1G70750, AT3G42590,
AT5G17960, MEE59, DIC3, AT5G14260, AST91, AT2G19400, NIG, MAN7, AT1G52990, ERS2, AT5G22160, SOL1, AT3G45530, AT3G28770, LHCB4.3, AT2G17880, LOG7, AT1G31950, PSBTN, AT2G03470, CHAL, FAO3, AT1G09483, AT2G27420, AT2G17705,
AT1G75600, OPT3, AT4G03728, ACI1, DUF7, AT3G27970, BGAL4, MES8, AT4G36268, AT5G23650, PROPEP1, XBAT35, ATCHX13, AT2G45910, ELIP1, AT3G60690, RVE2, SDC, ELC, PHB5, PIL6, UMAMIT27, emb1381, SUMO5, CYCD3;1,
MYB70, AT1G48840, 4CL5, TMAC2, AT2G48030, COBL2, AT2G37880, AT2G01550, AT2G39260, AT2G37290, STP1, AT2G23790, RFC1, AT5G65500, IQD22, AT1G53360, AT3G30737, AT1G20890, TAS3, ECIP1, AT3G08810, AT1G68960, AT4G01925, NAS2, DAU2,
ftsh3, AT1G66890, AT2G03080, AT3G51220, AT4G08868, AT2G31271, AT5G54860, MSL2, AT1G64618, ATERDJ3B, UMAMIT31, AT2G29590, KP1, AT5G03000, LSF1, AT5G45180, APS1, AT4G17670, AT5G01350, GA20OX1, AT2G45540, AT3G51670, AT3G29800, AT5G43150, ABCB28,
AT1G07795, AT5G65130, AT4G32100, AT1G31166, AT1G61620, AT4G02110, GXM2, AT5G40670, AT5G40290, NRS/ER, BGLU43, XTH33, NUC-L1, RSL1, ZIP2, AT1G72100, AAE17, NAGK, ERD14, AT1G48640, AT4G26820, LPR1, MUG7, REP, MEF8S,
AT3G02480, MAKR6, AT3G26770, AT3G61900, MCT1, PSB28, AT4G15750, AT1G43997, AT1G02391, AT2G36970, BLOS2, AT1G26790, AT5G64850, NAC066, AT4G09830, AT1G51210, NAKR3, AT3G06410, AT2G22805, AGL41, PEX22, AT5G49320, AT2G15240, MPK20, AT5G02811,
AT3G20010, AT4G37480, AT5G47590, AT5G18740, AT5G43710, LBD29, AT1G02540, NQR, PORB, UGT75B1, PEX11D, SPHK2, AT1G19900, XTH28, AT3G30711, AT1G76600, AAE14, OPT9, FBH3, AT3G42792, AT4G29110, AT5G40340, AT4G31080, PIP1;4, AT4G08970,
AT4G19530, CYP81F3, RH20, ARL, AT2G40910, NLP7, AT3G14067, NF-YC2, KCS6, XT2, AT5G59230, AT5G12940, PDF2, AT5G07740, AT1G49850, ESP, AT2G03300, CRT1b, MRN1, SCPL49, AT1G76870, AT2G43610, DHDPS2, ERF10, PLDGAMMA2,
AT1G18170, AT2G44500, WNK6, QWRF7, HAI3, HMGB3, VHP2;2, AT1G21400, AT3G48550, AT2G47440, SBH1, ATAF1, AT4G26870, AT5G67460, TINY2, AT2G35180, BTI3, AT1G22930, RR19, AT5G51340, FP3, AT3G22870, EXO70H3, CLC-A, AT4G22290,
A/N-InvB, MYB11, UGT71C2, AT3G11590, AT1G42530, AT3G48760, AT1G06640, AT1G02110, AT3G08030, AT3G23770, AT2G36261, AT5G39520, APO3, AT5G10190, AT3G59000, AT5G37450, AT2G44578, BCAT-2, ARA12, HCA2, AT2G46995, AT5G55900, AT5G59680, ASG3, AT5G24690,
PUB19, RD28, AT3G24780, AT5G51650, AT1G07590, AT5G04880, AT5G18390, AT3G50020, AT2G29770, AT3G07340, GRP2, INT1, AT2G37800, AT3G14330, AT5G66120, AT4G11160, PGAZAT, AT5G49130, AT4G18580, AT5G58090, HSFA1D, AT3G03160, AT5G61997, AT5G11710, AT1G10350,
DPE2, PRA1.B3, RAB28, AT3G26370, RABG3E, AT3G42434, ROPGEF6, AT2G40008, OXA1, AT1G22180, LUP2, AT1G33380, CYP706A5, AT1G53025, AT1G31100, AT3G44705, AT5MAT, AT3G07320, AT5G67200, EMB25, NRPA1, AT3G60780, ECT6, NPH4, TCP10,
AT1G80230, AT3G54400, GGT4, AT4G01340, AT5G59250, AT5G66180, ARR4, AT3G07250, HA2, AT2G46630, AT1G61970, AT5G13940, AT3G56600, AT3G49840, AT5G01740, AT1G71015, AT1G71480, AT5G28280, AT3G13820, AT2G34740, PPCK2, HIR2, ATML1, AT2G44780, TIM44-2,
BUD2, AT2G12935, AT3G24518, AT4G25870, LBD41, CHY1, AT1G73580, OTP81, AT2G28401, AT4G17080, AT5G63130, AT3G16415, AT2G41080, CKX3, EME1B, XTH15, PGIP2, AGL104, AT1G13820, AT2G37140, AT1G41760, WRKY8, AT2G14878, AT5G56960, CCD8,
KCS2, AT1G62480, RTNLB13, MUG8, AT5G66910, NAS1, PHR1, AT5G22580, UGT71C4, GAMMA-VPE, LURP1, AT1G76070, AT3G03550, TOC132, ATECP31, AP2, CKX7, MIR867, AT1G48953, COR413IM1, TRS120, AT1G26990, AT3G01870, AT1G21380, SEC61 BETA,
AT3G58890, AT1G47565, AT2G30766, AT3G11690, CYP81H1, bZIP, At1g78690p, AT3G12340, TPPD, CRK, GLR2.8, GTE6, Cpn60beta2, AT4G36370, LGT8, AT3G47170, MIR158a, AT3G49796, HPR, AT5G18310, IPT5, CYP78A9, UGT71C3, AT2G05680, AT5G46230,
NAC089, MAT3, AT2G41830, NFC5, AT2G21030, AT2G10220, AT1G22110, AT5G20080, AT5G48560, AT1G13930, AT2G21905, DJ1C, AT3G05110, DIC2, AT4G18940, AT2G46300, MAPKKK20, AT1G53370, AT4G34500, BEH2, CMPG1, AT2G32210, MSR2, VSR4, AT3G47341,
AT2G40480, SKIP16, UNE2, PHT1;9, AT1G75770, CCP1, AT2G40640, STY8, MIR408, AT1G67360, AT1G61240, AT3G20360, AT3G45750, SAY1, RHD2, SRS4, ARF19, AT1G61740, AT1G30160, AT3G50690, AGL44, AT4G37895, CLE27, AT3G60670, AT4G20040,
AT1G79130, TPR9, AT5G64710, AT2G05430, AT3G24840, UGT85A2, AT1G80380, A/N-InvC, AT1G13470, AT3G42380, AT5G67620, AT5G35460, AT5G38780, PAB4, PC1, AT3G48980, AT2G01580, RABA4a, AT4G11380, AT2G27060, LHT1, ABCG18, AT3G30460, AT4G02550, AT2G32470,
AT5G58540, ALE1, AT3G48480, AT3G24200, PUP14, AT5G16110, ATG8E, CALS1, AT5G34839, ZFP4, AT5G22760, COBL6, AT2G45820, AT1G10880, AT1G08040, AT1G19660, UBC25, AT1G36510, AT3G01322, HLS1, AT1G31240, AT4G20840, AT4G01865, SKP2B, AT1G61370,
AT1G32160, AT1G30020, AT1G75640, VTI1B, PCK2, NAM, LCR25, AT2G40400, NHX2, RGA1, XK-1, MSL5, WRI4, AT2G33350, AT2G28660, AT4G29103, MPK7, AT1G53200, UGT85A4, GDU4, CDT1B, AT4G39700, GATA13, AT3G44770, AT2G47360,
AT1G12600, AAE7, AT3G09550, MYB109, AT3G24927, AT3G09540, AT1G61170, AT5G51110, FER4, CHI, AT4G14420, AT5G28740, ZFWD1, SKS6, AT5G06570, ARF9, AT4G16150, AT3G46280, MYB102, SAG20, AT3G24180, ACO2, AT1G75710, MUR1, AT3G29777,
ABCI21, AT3G14430, RAN2, AT3G50376, AT4G31330, AT2G24890, AT1G10310, RALFL33, RPE, AT1G55360, AT1G03700, SDIR1, AT2G18560, PUM5, AT3G14250, AT4G27510, AGD8, UKL3, AT2G26790, CAT6, AT3G61930, AT1G26130, AT1G07310, CIPK12, AT1G30515,
MIR825, AT1G04320, AT3G57970, AT3G06470, AT5G45200, EXL2, UMAMIT28, AT1G22600, AT2G29660, AT1G74780, AT5G33365, AT3G59040, AT4G30830, AT2G28590, AT3G23840, AT1G70480, ADT5, AT4G12065, AT3G51250, AT1G52000, GGT1, PIN4, PAPS2, AT3G12030, WRKY62,
AT3G01060, MYB97, MRL1, AT4G08022, AT2G46290, AT4G36850, AT2G37810, AT4G13400, AT3G11770, AT5G67290, AT2G05010, GID1B, AT4G23670, AT5G10740, FOP1, CDKD1;3, AT1G11220, AT1G67480, UPF3, AT1G59740, LYK5, AT3G30748, AT1G73920, ERF5, AT5G57700,
AT1G62370, ASPGB1, AT4G06529, GSL1, AT3G04040, AT5G51880, AT5G22390, KNU, AT3G14870, AT4G13970, TAR2, GLYI4, DGD1, AT1G57850, CYCD4;1, AT3G22100, AT2G43320, AT4G30320, AT4G25320, AT4G03010, GTE2, SPS3F, AT3G52110, IDD11, ST4A,
AT2G47500, AT2G17590, BON1, AT4G37420, AT5G18610, AT1G05170, AT2G14247, AT2G28720, AT4G09100, AT2G38820, BIO1, AT1G68526, AT2G25720, AT5G26700, AT5G11550, AT2G42750, AT3G15280, AT3G26510, NAC046, PHS2, AT2G46640, TIR1, AT4G12740, AT1G07830, SUE4,
BAM1, SUVH9, BRCA2B, AT5G37590, SPPA, ANX1, COR15A, AT4G08097, DDF1, MYB74, GolS1, FER3, AT4G09745, AT1G74730, AT1G04560, CSN5B, ROH1, AT5G28180, AT4G29600, AT5G10390, AT3G06780, AT4G28350, UNE11, AT1G27900, AT2G34620,
AT1G76290, AT1G44050, AT2G23200, VCS, AGY1, HAOX1, COR47, AT1G64065, AT3G13223, AT2G21810, AT1G49570, AT2G26380, AT1G80570, PPT1, AT1G51860, AT1G27000, PFK2, TRM5, AT1G55265, AT2G01600, MIZ1, RCA, AT3G14060, AT1G72800, HCF243,
AT3G57830, ACD2, VIK, AT1G48080, AT5G45630, AT5G42955, MO1, AT5G60700, AT1G65720, SPT, AT1G21830, AT4G31310, ZF14, AT2G17115, BEH1, KEA4, AT1G79780, PER1, AT1G64710, UXS3, AT1G76994, AT1G27990, AT5G02570, AT5G18200, AT2G23118,
AT1G68650, ABCI19, AT4G02940, AT3G03790, AT3G24600, AT1G75060, AT3G04000, AT5G48655, AT1G20030, SAP10, SS1, MSS1, HVA22E, AT2G30230, XRN2, SBE2.1, DL1E, NCED2, AT1G70780, HTA12, GTR1, AT3G15640, AT3G52510, AT4G14315, AT5G17980,
AT1G66630, AT2G25460, AT4G38200, AT1G27671, AT2G47950, MAPKKK14, AT1G44941, SPL, AT5G50860, AT2G21040, USPL1, CSLA11, AT4G03827, AT2G05133, AT2G25697, AT1G47655, AT1G77250, AT3G03400, AT2G01410, AT2G39240, AT1G25390, AT3G26872, NUDX25, AT5G25430, EMB3147,
AT3G22090, PRK1, AT1G07030, AT3G53400, AT1G01450, AT2G40600, AT2G25530, DBE1, GATB, NAC102, AT4G36600, MCCA, TIC, AUF2, AT2G20298, AT2G23400, AT1G58050, AT2G21130, AT4G26620, AT2G13975, AT1G67700, AT1G01930, MYB112, AT4G30250, AT4G02840,
AT5G06220, AT5G58900, AT5G34728, MBF1C, MC9, BAK1, AT1G12451, AT1G08210, AT5G14710, AT3G63020, NADP-ME4, PIF7, NET1A, GH9A3, AT5G57750, AT2G09990, AT4G22592, TT5, BHLH100, AT3G17890, 4CL8, GAPCP-2, AT5G27280, AT4G28800, AT5G19110,
AT1G75090, AT5G10770, VEP1, TRFL6, AT3G14205, AT5G14460, AT5G23890, AT1G75163, MAF4, AT5G64980, HSD5, NUDT18, DMC1, TOC159, ALP, PSBO2, SHM4, AT3G44380, AT3G24210, HSFB4, MIR172a, AT2G47250, AT1G03290, AT3G62990, CYTC-2,
AT2G34360, AT1G44080, FRO1, AT1G56210, PETE1, AT2G13143, WOX4, AT2G27340, FRO3, SSP5, AT1G15450, AT5G28160, AT2G43690, MIPS3, AT1G52320, STP2, AT4G36460, AT2G48020, PEX11B, NUDT8, TCP11, ALB3, AAP7, AT2G41800, AT5G59990,
PSI-P, AT1G64700, TCX2, AT2G14430, PCR1, LACS8, AT5G55440, YUC4, AT2G18090, PRA1.E, FRL1, RRTF1, AT1G02020, STZ, RPP5, AT1G02810, AT1G53400, OFP18, Rap2.6L, AT1G72270, FAR8, WAVH2, AT4G19550, MUG4, YSL5,
UBC23, AT1G48210, AT1G49032, EX1, MIR832, ARPC3, AT3G42140, AT5G08240, AT4G00305, AT2G37470, THI1, AT4G29390, AT1G24405, AT2G46550, LHCB5, ACYB-2, RHC1A, AT4G03760, AT1G52347, AT2G05730, AT1G23170, TIM17-1, XTH7, AT1G11380, AT3G16330,
AT1G78020, AT1G18810, AT3G50860, AT3G11402, NAC057, AT1G63750, AT4G34290, CLC-E, QRT2, AT1G68440, NAC019, AT3G57990, LUP1, CHX15, AT3G46490, AT2G45840, AT5G61970, AT1G17430, AGL21, PDIL1-1, AT5G51500, TGA3, ATL43, SWEET6, AT5G12470,
AT4G24530, AT4G09647, AT5G13970, EIF2, AT1G50350, AT3G15357, COB, AT5G56040, EC1.4, ZIP5, AT1G18210, BEE1, AT3G20155, PTR4, AT5G47920, AT1G26690, AT3G50030, AT2G24080, AT5G47380, HIP1, AT5G10040, AT3G06220, AT4G14345, ALDH3H1, ABCB15,
PAA2, FTM1, AT3G45180, NCED3, PUP4, HTA13, AT4G19140, AUG2, RIP4, AT5G02090, RMI1, AT3G49790, AT3G13700, AT2G21960, RHA3A, LEA18, AT2G43800, AT1G28395, AT1G47970, XPO1B, RIBA2, AT3G63220, AT5G64230, ICU2, EP3,
AT2G27320, AT5G03140, AT3G03420, AT1G51850, AT1G14710, AT4G01533, ROC7, PROPEP3, MTM1, PBS2, AT3G12502, ACBP1, NAC053, SLK2, AT2G19890, AT3G05835, AT3G07730, AT5G24940, UMAMIT9, AT1G49490, AT3G01380, AT4G12370, AT1G71350, AT4G00300, NRT2.2,
AT2G24320, AT2G43795, AT1G23205, LRL1, AT5G25550, SAD2, AT3G07890, ENDO5, AT1G78400, ETFBETA, HA3, AT5G37490, AT1G12050, AT4G08190, AT3G59052, MC4, AT5G40470, AT5G54540, AT3G63340, BZIP27, AT3G17500, AT4G39795, GSTL3, AT3G56275, LBD42,
AT1G03440, ABCF1, ABCG25, AT2G44580, APL3, NAC058, UMAMIT36, AT5G14590, CSLA01, PUB24, AT1G53430, PIRL9, GCT, AT4G18070, ATIM, AT2G33490, AT5G67020, AT5G66480, GDPD2, AT5G65590, TPPF, AT2G06562, HB22, AT4G07931, AT2G37820,
AT1G19490, CHR8, AT5G19390, EMB3103, RR18, AT5G53270, AT1G42430, ACR9, AT1G14730, AT3G18950, PANK1, AT5G21222, SUVR4, TSO1, MKK5, GulLO2, AT4G31340, AT3G15830, AT2G13450, AT2G43540, BAS1, AT1G21475, CLPP4, DPA4, AT4G13470,
PDIL2-2, AT1G79420, AT1G67410, AT5G07020, AT3G19330, AT3G51190, AT5G12043, RCAR1, AT4G34480, GSTF9, AT1G01320, FLA16, AT3G10510, AT1G50910, AT5G21960, AT1G24010, AT2G46850, EXL3, PTL, BUB3.1, AT1G17400, BZIP60, AT5G63190, AT4G30410, LIN2,
AT3G27120, AT3G14700, AT2G29500, FLS6, AT3G57062, bHLH39, AT5G06520, AT1G72410, AT3G49140, AT3G54790, AT5G05250, AT5G51250, AT1G17630, AT3G42690, AT4G24700, AT5G24100, AT3G15910, OBP3, BLH2, TBL5, AT1G01830, MSL4, AT1G52140, RLK4, AT5G22788,
TOM3, AT2G39000, AT3G45200, NAMT1, AT1G28700, AT1G01453, HYR1, AFP2, MYB78, AT2G38990, AT3G51000, AT2G04490, LCR32, HIT3, AT4G14270, AT1G78140, AT3G46870, AT4G06534, AT1G25530, CHX20, AT5G04680, GALS2, FLA18, PMT5, SIEL,
AT5G17840, EXPA4, AT4G10730, AT5G01030, AT2G15780, UGD2, SUVR1, PUB39, AT2G02440, AT5G66740, AT5G63380, AT5G61100, AT1G48750, AT1G53560, AT5G55045, AT3G25870, AT4G13710, AT5G37160, AT3G08980, WRKY47, AT3G02430, AT4G24204, CHAT, PSAT, AT5G12270,
AT2G37480, AT3G53650, AATP1, CDF3, TT4, ATX2, AT5G17900, AT3G49350, AT5G35045, KAK, AT5G46890, AT3G20680, LTP3, AT2G41160, AT4G04560, AT5G32597, AT1G68552, IPT3, p24beta2, AT1G65490, AT5G01080, AT5G37550, NF-YB2, AT1G02040, AT4G29905,
AT4G02540, AT4G32475, AT3G61840, AT3G44757, AT1G23230, AT2G39415, NAPRT2, ABCI18, bHLH071, PLL2, PIP5K3, DAA1, AT2G19806, CDSP32, KINESIN-12B, DOF1, AT2G44130, TIN1, AT4G06599, AT5G53590, ACT12, HB16, AT5G03905, AT3G18362, FBS1,
AT1G18740, IAA18, CYCP1;1, AT1G25300, AT5G45745, ATPP2-B3, NDF5, cPT5, AT3G01590, AT4G14600, CID6, AT1G22610, PSB27, AT2G37780, AT1G29195, GLR2.4, AT2G25640, GPAT5, AT3G44330, PLA-I{beta]2, AT4G35370, AT5G61510, AIG1, AT2G37600, AT5G03230,
AT1G72290, AT3G57570, EXP3, AT2G05930, POP2, AT1G49990, AT5G33390, PDCB4, AT2G41250, AT4G38480, AT1G50040, AT1G18460, LAC5, AT3G33555, AT4G12170, AT2G26210, AT1G31270, AT4G07970, AT4G07460, GFAT, AT4G36820, AT5G38750, GAMT1, AT4G29570, AT2G24617,
AT1G11090, AT1G47395, AT3G14880, OFP6, AT5G02580, AT4G07452, AT2G27900, ROPGEF1, TGG3, AT5G42570, AT3G27825, AT3G43431, COR27, AT5G64490, MAKR4, MP, AT3G08930, RHD6, arpc2b, AT5G63120, AT5G42050, PAO3, TPC1, ICME-LIKE2, MYB119,
AT3G29075, AT4G17350, SRS7, AT5G38275, AT4G24110, ATGA2OX1, ARF6, AT1G72030, BME3, AT1G68710, PSAH2, SOS2, ATGSTF13, AT4G39838, AT1G06500, scpl25, AT2G20724, WOX5, AT5G43066, AT2G45610, AT1G50732, BBD1, AT5G10580, WAT1, HAL3A,
AT4G15620, AT1G66553, AT1G54200, AT1G15290, AT1G09730, NYC1, AT5G04010, AT5G07360, GATA19, CAC1, DSEL, AT5G39240, MCD1, AT5G35375, AT5G14450, AIR12, AT5G45690, AT1G22860, BBX32, DELTA-TIP, AT1G18335, AT1G76240, AT5G15000, AT3G42150, AT3G42610,
AT5G66940, AT2G05770, AT1G67920, AT4G07736, WRKY60, RHL41, AT5G58280, SKP2A, AT2G28790, MAPKKK15, AT4G32290, AT1G72530, AT4G31570, AT5G53090, AT3G15940, AT2G36200, GN, AT3G43005, AT4G37380, AT3G62820, AT1G04000, AT2G05935, AT1G66180, AT3G53670, SUFE2,
AT4G07742, MRPL11, AT3G02010, MYB108, WOX1, ALY1, AT1G43886, ASG1, GLIP4, AT5G27110, TIP4;1, AT3G15220, AT3G44765, DELTA-VPE, HB40, CUC1, MKK9, AT2G10820, AT4G02320, CRU3, AT4G40011, NAP, AT3G04820, NAC2, FUS12,
ERMO2, AT5G66985, AT1G48660, AT2G35880, AT2G41790, AT3G11130, AT5G46910, PAP9, TTL4, AT3G50625, EXPB3, MYB58, GDU1, AT3G21781, AT2G01690, AT1G48610, DOF2.4, CDL1, NAC004, AT1G20940, AKRP, AT3G42712, AAE1, AT5G06043, CYP78A8,
AT2G06540, AOX1A, AT1G69860, bHLH38, AT2G37980, AT4G27840, AT3G24390, AT5G55580, AT2G01640, UTR1, NHX3, SMT2, ANAC026, PYL7, AT1G15190, AT3G48830, RBOHA, AT1G62333, AT1G21440, AT3G06840, AT4G04460, PHI-1, UGT72E2, AT2G04190, AT4G16180,
AT5G60520, SK19, TRFL9, AT3G04270, AT5G62770, AT2G04500, AT3G03410, SGR9, AT4G00342, AT1G35210, XSP1, RAD4, AT4G29630, AT1G17345, AT2G03860, AT1G77220, CPK1, AT1G52590, ANNAT1, PLP3b, AT1G24350, AT4G18660, PCR2, AT2G44060, EXO70H8,
PARVUS, AT4G28070, Cpn60beta3, AT5G25340, AHG1, PMEPCRF, AT1G05220, MUR3, ALDH6B2, AT1G77520, AT5G15120, AT5G12120, AT1G34630, BGLU17, AT3G15935, CNGC16, AT1G22750, MAPKKK17, HSFC1, AT2G20670, AT4G26385, AT4G25610, PID, AT1G34580, AT3G61571,
MAF3, MYC3, UGT78D3, XIC, QKY, AT4G16060, PLP6, SAH7, PGM, AT2G18193, AT4G27640, AT4G31170, AT3G15670, AT5G42110, AT5G22400, AT2G05690, TPS7, AT1G06002, AT1G58265, NAC032, AT5G24710, NGA1, AT5G18180, AT1G43775, AMT1;2
